Relations of Homo sapiens CUL3 in curated interaction databases, through Pathway Commons (part 4 of 4)

CUL3 interacts with SNRPA (IntAct/BioGRID) [PMID 21145461]; SNRPA1 (IntAct/BioGRID) [PMID 21145461]; SNRPB (IntAct/BioGRID) [PMID 21145461, 35563538]; SNRPB2 (IntAct/BioGRID) [PMID 21145461]; SNRPC (IntAct/BioGRID) [PMID 21145461]; SNRPD1 (BioGRID) [PMID 21145461]; SNRPD2 (IntAct/BioGRID) [PMID 21145461, 35563538]; SNRPD3 (IntAct/BioGRID) [PMID 21145461]; SNRPE (IntAct/BioGRID) [PMID 21145461, 35563538]; SNRPF (IntAct/BioGRID) [PMID 21145461, 35563538]; SNRPG (IntAct/BioGRID) [PMID 21145461]; SNTB2 (BioGRID) [PMID 35563538]; SNW1 (IntAct/BioGRID) [PMID 21145461]; SNX11 (BioGRID) [PMID 35563538]; SNX6 (BioGRID) [PMID 34510437]; SNX9 (IntAct/BioGRID) [PMID 21145461]; SOAT1 (IntAct) [PMID 21145461]; SON (BioGRID) [PMID 35563538]; SORL1 (BioGRID) [PMID 35563538]; SORT1 (BioGRID) [PMID 35563538]; SOX9 (BioGRID) [PMID 33173725]; SP1 (BioGRID) [PMID 35563538]; SP3 (BioGRID) [PMID 35563538]; SPAG5 (BioGRID) [PMID 35563538]; SPART (BioGRID) [PMID 35563538].
CUL3 interacts with SPATA2 (BioGRID) [PMID 35563538]; SPC24 (BioGRID) [PMID 35563538]; SPINT2 (BioGRID) [PMID 35563538]; SPNS1 (BioGRID) [PMID 35563538]; SPON1 (BioGRID) [PMID 35563538]; SPOP (IntAct/DIP/BioGRID) [PMID 16524876, 19256485, 19261606, 21577200, 21988832, 22013077 and 11 more]; SPRYD7 (BioGRID) [PMID 35563538]; SPTAN1 (IntAct/BioGRID) [PMID 21145461]; SPTBN1 (IntAct/BioGRID) [PMID 21145461]; SPTLC1 (BioGRID) [PMID 35563538]; SPTLC2 (BioGRID) [PMID 35563538]; SQOR (BioGRID) [PMID 35563538]; SQSTM1 (BioGRID) [PMID 20421418, 26349538, 28574503, 35563538]; SRP14 (IntAct/BioGRID) [PMID 21145461]; SRP68 (IntAct/BioGRID) [PMID 21145461]; SRP72 (IntAct/BioGRID) [PMID 21145461]; SRPK1 (IntAct/BioGRID) [PMID 21145461, 35563538]; SRPK2 (IntAct/BioGRID) [PMID 21145461, 35563538]; SRPRA (BioGRID) [PMID 35563538]; SRPRB (IntAct/BioGRID) [PMID 21145461, 35563538]; SRPX (IntAct/BioGRID) [PMID 21145461]; SRRM1 (IntAct/BioGRID) [PMID 21145461]; SRRM2 (IntAct/BioGRID) [PMID 21145461]; SRRT (IntAct/BioGRID) [PMID 21145461]; SRSF1 (IntAct/BioGRID) [PMID 21145461].
CUL3 interacts with SRSF11 (IntAct/BioGRID) [PMID 21145461]; SRSF2 (IntAct/BioGRID) [PMID 21145461, 35563538]; SRSF3 (IntAct/BioGRID) [PMID 21145461]; SRSF4 (IntAct/BioGRID) [PMID 21145461]; SRSF5 (IntAct/BioGRID) [PMID 21145461, 35563538]; SRSF6 (BioGRID) [PMID 35563538]; SRSF9 (IntAct/BioGRID) [PMID 21145461]; SS18 (IntAct/BioGRID) [PMID 21145461]; SS18L1 (IntAct/BioGRID) [PMID 21145461]; SSB (IntAct/BioGRID) [PMID 21145461, 35563538]; SSBP1 (IntAct/BioGRID) [PMID 21145461, 35563538]; SSR1 (IntAct/BioGRID) [PMID 21145461, 35563538]; SSR4 (IntAct/BioGRID) [PMID 21145461, 35563538]; SSX2 (BioGRID) [PMID 21145461]; SSX2B (BioGRID) [PMID 21145461]; SSX2IP (BioGRID) [PMID 35563538]; STAG2 (BioGRID) [PMID 35563538]; STAT3 (BioGRID) [PMID 35563538]; STAU1 (IntAct/BioGRID) [PMID 21145461, 35563538]; STIL (BioGRID) [PMID 35563538]; STK11IP (BioGRID) [PMID 35563538]; STK3 (BioGRID) [PMID 35563538]; STK39 (BioGRID) [PMID 35563538]; STMN1 (BioGRID) [PMID 35563538]; STOML2 (BioGRID) [PMID 35563538].
CUL3 interacts with STRAP (IntAct/BioGRID) [PMID 21145461, 35563538]; STRBP (IntAct/BioGRID) [PMID 21145461]; STT3A (BioGRID) [PMID 35563538]; STUB1 (BioGRID) [PMID 35563538]; STX12 (BioGRID) [PMID 35563538]; SUB1 (BioGRID) [PMID 35563538]; SUCLA2 (BioGRID) [PMID 35563538]; SUCLG2 (IntAct/BioGRID) [PMID 21145461]; SUFU (BioGRID) [PMID 35563538]; SUMO1 (BioGRID) [PMID 35563538]; SUMO2 (HPRD) [PMID 16620772]; SUMO3 (HPRD) [PMID 16620772]; SUPT16H (IntAct/BioGRID) [PMID 21145461]; SUPT5H (IntAct/BioGRID) [PMID 21145461, 35563538]; SUPV3L1 (IntAct/BioGRID) [PMID 21145461]; SURF4 (BioGRID) [PMID 35563538]; SYNCRIP (IntAct/BioGRID) [PMID 21145461, 35563538, 35831314]; SYNE1 (BioGRID) [PMID 35563538]; SYNE2 (BioGRID) [PMID 35563538]; TACC1 (BioGRID) [PMID 35563538]; TACC3 (BioGRID) [PMID 35563538]; TAF15 (IntAct/BioGRID) [PMID 21145461]; TAF5 (IntAct/BioGRID) [PMID 21145461]; TAF9B (IntAct/BioGRID) [PMID 26949739]; TAGLN2 (BioGRID) [PMID 35563538].
CUL3 interacts with TANK (BioGRID) [PMID 35563538]; TARBP1 (BioGRID) [PMID 35563538]; TARBP2 (IntAct/BioGRID) [PMID 21145461, 35563538]; TARDBP (IntAct/BioGRID) [PMID 21145461, 35563538]; TARS1 (IntAct/BioGRID) [PMID 21145461, 35563538]; TARS2 (IntAct/BioGRID) [PMID 21145461, 35563538]; TASOR2 (IntAct/BioGRID) [PMID 21145461]; TAX1BP1 (BioGRID) [PMID 35563538]; TBC1D15 (BioGRID) [PMID 35563538]; TBC1D24 (BioGRID) [PMID 26344197]; TBC1D5 (BioGRID) [PMID 35563538]; TBC1D9B (BioGRID) [PMID 35563538]; TBCD (BioGRID) [PMID 22863883, 35563538]; TBK1 (BioGRID) [PMID 35563538]; TBKBP1 (BioGRID) [PMID 35563538]; TBL2 (IntAct/BioGRID) [PMID 21145461]; TCAF1 (BioGRID) [PMID 35563538]; TCERG1 (BioGRID) [PMID 35563538]; TCF19 (BioGRID) [PMID 35563538]; TCP1 (IntAct/BioGRID) [PMID 21145461, 35563538]; TCP11L1 (BioGRID) [PMID 35563538]; TECR (IntAct/BioGRID) [PMID 21145461, 35563538]; TEFM (IntAct/BioGRID) [PMID 21145461]; TELO2 (BioGRID) [PMID 35563538]; TENM3 (BioGRID) [PMID 35563538].
CUL3 interacts with TENT2 (BioGRID) [PMID 35563538]; TERF2IP (BioGRID) [PMID 34079125]; TES (BioGRID) [PMID 35563538]; TEX101 (IntAct/BioGRID) [PMID 30097533]; TFAM (IntAct/BioGRID) [PMID 21145461]; TFB2M (IntAct/BioGRID) [PMID 21145461, 35563538]; TFG (IntAct/BioGRID) [PMID 21145461]; TGFB1I1 (BioGRID) [PMID 35563538]; THADA (IntAct/BioGRID) [PMID 21145461, 35563538]; THAP12 (BioGRID) [PMID 35563538]; THBD (BioGRID) [PMID 35563538]; THBS4 (BioGRID) [PMID 35563538]; THEM6 (BioGRID) [PMID 35563538]; THNSL1 (BioGRID) [PMID 35563538]; THOC2 (BioGRID) [PMID 35563538]; THOC3 (BioGRID) [PMID 35563538]; THOP1 (BioGRID) [PMID 35563538]; TIA1 (IntAct/BioGRID) [PMID 21145461]; TIAL1 (IntAct/BioGRID) [PMID 21145461]; TICRR (BioGRID) [PMID 35563538]; TIMM13 (IntAct/BioGRID) [PMID 21145461, 35563538]; TIMM23 (BioGRID) [PMID 35563538]; TIMM44 (BioGRID) [PMID 35563538]; TIMM50 (IntAct/BioGRID) [PMID 21145461, 35563538]; TIMP2 (BioGRID) [PMID 35563538].
CUL3 interacts with TIPRL (IntAct/BioGRID) [PMID 21145461]; TK1 (BioGRID) [PMID 35563538]; TKT (BioGRID) [PMID 21145461]; TM9SF3 (BioGRID) [PMID 35563538]; TMEM165 (IntAct/BioGRID) [PMID 21145461, 35563538]; TMEM201 (BioGRID) [PMID 35563538]; TMEM209 (BioGRID) [PMID 35563538]; TMEM33 (BioGRID) [PMID 35563538]; TMEM67 (BioGRID) [PMID 35563538]; TMLHE (BioGRID) [PMID 35563538]; TMOD3 (BioGRID) [PMID 35563538]; TMPO (BioGRID) [PMID 35563538]; TMTC2 (IntAct/BioGRID) [PMID 21145461]; TMX3 (BioGRID) [PMID 35563538]; TNC (BioGRID) [PMID 35563538]; TNFAIP1 (IntAct/BioGRID) [PMID 19782033, 21145461, 22810651, 25416956, 28514442, 33130828 and 3 more]; TNFAIP3 (BioGRID) [PMID 28574503, 35563538]; TNFRSF10A (IntAct/BioGRID) [PMID 19427028, 23142077]; TNFRSF10B (BioGRID) [PMID 23142077, 32313199]; TNFRSF11A (BioGRID) [PMID 35563538]; TNFSF10 (IntAct/BioGRID) [PMID 19427028, 25551360]; TNIP2 (BioGRID) [PMID 27609421]; TNPO1 (BioGRID) [PMID 35563538]; TNPO2 (BioGRID) [PMID 35563538]; TNPO3 (BioGRID) [PMID 35563538].
CUL3 interacts with TNRC6A (IntAct/BioGRID) [PMID 21145461]; TNRC6B (IntAct/BioGRID) [PMID 21145461]; TNRC6C (IntAct/BioGRID) [PMID 21145461]; TOE1 (IntAct/BioGRID) [PMID 21145461]; TOP1 (IntAct/BioGRID) [PMID 21145461]; TOP3A (BioGRID) [PMID 35563538]; TOR2A (BioGRID) [PMID 35563538]; TP53 (BioGRID) [PMID 35563538]; TPD52 (BioGRID) [PMID 35194188]; TPM3 (IntAct/BioGRID) [PMID 21145461, 35563538]; TRA2A (IntAct/BioGRID) [PMID 21145461]; TRA2B (IntAct/BioGRID) [PMID 21145461]; TRABD (BioGRID) [PMID 35563538]; TRAF2 (BioGRID) [PMID 35563538]; TRAF3 (BioGRID) [PMID 35563538]; TRAF4 (BioGRID) [PMID 35563538]; TRAF5 (BioGRID) [PMID 35563538]; TRAF6 (BioGRID) [PMID 35563538]; TRAF7 (BioGRID) [PMID 35563538]; TRAFD1 (BioGRID) [PMID 35563538]; TRAP1 (BioGRID) [PMID 21145461, 35563538]; TRAPPC6B (BioGRID) [PMID 35563538]; TRIM11 (BioGRID) [PMID 35563538]; TRIM14 (BioGRID) [PMID 35563538]; TRIM2 (BioGRID) [PMID 35563538].
CUL3 interacts with TRIM21 (BioGRID) [PMID 35563538]; TRIM23 (BioGRID) [PMID 35563538]; TRIM24 (BioGRID) [PMID 35563538]; TRIM25 (BioGRID) [PMID 35563538, 35831314]; TRIM26 (BioGRID) [PMID 35563538]; TRIM27 (BioGRID) [PMID 35563538]; TRIM28 (IntAct/BioGRID) [PMID 21145461, 35563538]; TRIM3 (BioGRID) [PMID 25011449, 35563538]; TRIM32 (BioGRID) [PMID 25011449, 35563538]; TRIM33 (IntAct/BioGRID) [PMID 21145461, 35563538]; TRIM36 (BioGRID) [PMID 35563538]; TRIM37 (BioGRID) [PMID 35563538]; TRIM38 (BioGRID) [PMID 35563538]; TRIM4 (BioGRID) [PMID 35563538]; TRIM41 (BioGRID) [PMID 35563538]; TRIM44 (BioGRID) [PMID 35563538]; TRIM47 (BioGRID) [PMID 35563538]; TRIM5 (BioGRID) [PMID 35563538]; TRIM56 (BioGRID) [PMID 35563538]; TRIM65 (BioGRID) [PMID 35563538]; TRIM67 (BioGRID) [PMID 35563538, 36215168]; TRIM68 (BioGRID) [PMID 35563538]; TRIM8 (BioGRID) [PMID 35563538]; TRIM9 (BioGRID) [PMID 35563538]; TRIO (BioGRID) [PMID 35563538].
CUL3 interacts with TRIP13 (IntAct/BioGRID) [PMID 21145461, 35563538]; TRIP6 (BioGRID) [PMID 35563538]; TRMT1 (BioGRID) [PMID 35563538]; TRMT10C (BioGRID) [PMID 21145461]; TRMT1L (BioGRID) [PMID 35563538]; TRMT2A (BioGRID) [PMID 35563538]; TRMT44 (BioGRID) [PMID 35563538]; TRMT6 (IntAct/BioGRID) [PMID 21145461]; TRMT61B (BioGRID) [PMID 35563538]; TROAP (BioGRID) [PMID 35563538]; TRPS1 (BioGRID) [PMID 35563538]; TSC1 (BioGRID) [PMID 35563538]; TSC2 (BioGRID) [PMID 35563538]; TSEN54 (BioGRID) [PMID 35563538]; TSNAX (BioGRID) [PMID 35563538]; TSPYL1 (BioGRID) [PMID 35563538]; TSPYL2 (BioGRID) [PMID 35563538]; TSR1 (BioGRID) [PMID 35563538]; TSTD2 (BioGRID) [PMID 35563538]; TTC27 (BioGRID) [PMID 35563538]; TTC3 (BioGRID) [PMID 35563538]; TTC5 (BioGRID) [PMID 21145461]; TTC7B (IntAct/BioGRID) [PMID 21145461]; TTI1 (BioGRID) [PMID 35563538]; TTK (BioGRID) [PMID 35563538].
CUL3 interacts with TTN (IntAct/BioGRID) [PMID 21145461, 35563538]; TUBA1A (IntAct/BioGRID) [PMID 21145461]; TUBA1C (IntAct/BioGRID) [PMID 21145461, 35563538]; TUBA3C (BioGRID) [PMID 21145461]; TUBA3D (BioGRID) [PMID 21145461]; TUBA4A (IntAct/BioGRID) [PMID 21145461]; TUBA4B (IntAct/BioGRID) [PMID 21145461]; TUBB (IntAct/BioGRID) [PMID 21145461, 35563538]; TUBB1 (IntAct/BioGRID) [PMID 21145461]; TUBB2A (IntAct/BioGRID) [PMID 21145461]; TUBB2B (IntAct/BioGRID) [PMID 21145461]; TUBB3 (IntAct/BioGRID) [PMID 21145461]; TUBB4A (BioGRID) [PMID 21145461]; TUBB4B (IntAct/BioGRID) [PMID 21145461]; TUBB6 (IntAct/BioGRID) [PMID 21145461]; TUBE1 (BioGRID) [PMID 35563538]; TUBG1 (BioGRID) [PMID 35563538]; TUBGCP2 (BioGRID) [PMID 35563538]; TUBGCP3 (BioGRID) [PMID 35563538]; TUBGCP4 (BioGRID) [PMID 35563538]; TUFM (IntAct/BioGRID) [PMID 21145461, 35563538, 35831314]; TULP3 (BioGRID) [PMID 33187986]; TUT4 (BioGRID) [PMID 35563538]; TWSG1 (BioGRID) [PMID 35563538]; TXLNA (BioGRID) [PMID 26344197].
CUL3 interacts with TXN (BioGRID) [PMID 35563538]; TXNDC12 (BioGRID) [PMID 35563538]; TXNDC5 (BioGRID) [PMID 21145461]; TXNRD1 (BioGRID) [PMID 35831314]; U2AF1 (IntAct/BioGRID) [PMID 21145461, 35563538]; U2AF2 (IntAct/BioGRID) [PMID 21145461, 35563538]; U2SURP (IntAct/BioGRID) [PMID 21145461]; UBA1 (IntAct/BioGRID) [PMID 21145461, 35563538]; UBA2 (BioGRID) [PMID 35563538]; UBAC1 (BioGRID) [PMID 35563538]; UBAP2 (IntAct/BioGRID) [PMID 21145461]; UBAP2L (IntAct/BioGRID) [PMID 21145461]; UBASH3B (BioGRID) [PMID 26766443]; UBB (IntAct) [PMID 19427028]; UBC (BioGRID) [PMID 17550899, 19295130, 21145461, 27001857]; UBE2D1 (IntAct/BioGRID) [PMID 17543862, 19427028]; UBE2D2 (BioGRID) [PMID 19256485]; UBE2E1 (BioGRID) [PMID 19256485]; UBE2E2 (BioGRID) [PMID 19256485]; UBE2E3 (BioGRID) [PMID 19256485]; UBE2G2 (BioGRID) [PMID 35563538]; UBE2I (BioGRID) [PMID 35563538]; UBE2L3 (IntAct) [PMID 19427028]; UBE2M (BioGRID) [PMID 21247897, 26286618, 28475037, 28581483]; UBE2N (BioGRID) [PMID 35563538].
CUL3 interacts with UBE2V1 (IntAct) [PMID 19427028]; UBE3C (BioGRID) [PMID 35563538]; UBE3D (BioGRID) [PMID 35563538]; UBOX5 (BioGRID) [PMID 35563538]; UBR4 (BioGRID) [PMID 35563538]; UBR5 (IntAct/BioGRID) [PMID 21145461, 35563538]; UBXN1 (IntAct/BioGRID) [PMID 18775313]; UBXN7 (IntAct/DIP/BioGRID) [PMID 18775313, 22466964]; UCHL1 (BioGRID) [PMID 35563538]; UCK2 (BioGRID) [PMID 35563538]; UCKL1 (BioGRID) [PMID 35563538]; UGGT1 (IntAct/BioGRID) [PMID 21145461]; UGGT2 (BioGRID) [PMID 35563538]; UHRF1 (BioGRID) [PMID 35563538]; UHRF2 (BioGRID) [PMID 35563538]; UIMC1 (BioGRID) [PMID 35563538]; UMPS (IntAct/BioGRID) [PMID 21145461]; UNC13B (BioGRID) [PMID 35563538]; UNC45A (BioGRID) [PMID 35563538]; UNK (BioGRID) [PMID 35563538]; UNKL (BioGRID) [PMID 35563538]; UPF1 (IntAct/BioGRID) [PMID 21145461]; UQCC3 (BioGRID) [PMID 35563538]; UQCRC2 (BioGRID) [PMID 35563538]; UQCRFS1 (BioGRID) [PMID 35563538].
CUL3 interacts with USP10 (BioGRID) [PMID 35563538]; USP11 (BioGRID) [PMID 35563538]; USP15 (IntAct/BioGRID) [PMID 21145461, 35563538]; USP19 (BioGRID) [PMID 35563538]; USP21 (BioGRID) [PMID 27621083]; USP22 (BioGRID) [PMID 35563538]; USP24 (BioGRID) [PMID 35563538]; USP25 (IntAct/BioGRID) [PMID 21145461, 28619731, 35563538]; USP30 (BioGRID) [PMID 35563538]; USP32 (IntAct/BioGRID) [PMID 21145461]; USP33 (BioGRID) [PMID 35563538]; USP34 (BioGRID) [PMID 35563538]; USP7 (IntAct/BioGRID) [PMID 21145461, 35563538]; USP9X (IntAct/BioGRID) [PMID 21145461, 35563538]; UST (IntAct/BioGRID) [PMID 21145461]; UTP15 (BioGRID) [PMID 25011449]; UTRN (BioGRID) [PMID 35563538]; VAC14 (BioGRID) [PMID 35563538]; VARS1 (IntAct/BioGRID) [PMID 21145461, 35563538]; VAV3 (BioGRID) [PMID 35563538]; VCP (IntAct/DIP/BioGRID) [PMID 18775313, 21145461, 22466964, 35563538]; VDAC2 (IntAct/BioGRID) [PMID 26949739]; VDR (BioGRID) [PMID 35563538]; VEZF1 (BioGRID) [PMID 35563538]; VGLL4 (BioGRID) [PMID 35563538].
CUL3 interacts with VHL (BioGRID) [PMID 35563538]; VIM (IntAct/BioGRID) [PMID 21145461, 35563538]; VIPAS39 (IntAct/BioGRID) [PMID 21145461]; VLDLR (BioGRID) [PMID 35563538]; VPS33A (BioGRID) [PMID 35563538]; VPS4A (BioGRID) [PMID 35563538]; VPS4B (IntAct/BioGRID) [PMID 21145461]; VWA8 (BioGRID) [PMID 35563538]; VWDE (BioGRID) [PMID 35563538]; WAPL (BioGRID) [PMID 35563538]; WDCP (BioGRID) [PMID 35563538]; WDFY4 (BioGRID) [PMID 25011449]; WDR1 (BioGRID) [PMID 25011449]; WDR11 (BioGRID) [PMID 35563538]; WDR18 (IntAct/BioGRID) [PMID 21145461]; WDR26 (BioGRID) [PMID 35563538]; WDR35 (BioGRID) [PMID 25011449]; WDR45 (BioGRID) [PMID 35563538]; WDR48 (BioGRID) [PMID 25011449]; WDR5 (IntAct/BioGRID) [PMID 21145461]; WDR6 (IntAct/BioGRID) [PMID 21145461, 35563538]; WDR75 (BioGRID) [PMID 35563538]; WDR76 (BioGRID) [PMID 25011449]; WDR77 (IntAct/BioGRID) [PMID 21145461, 25011449, 35563538]; WDR81 (IntAct/BioGRID) [PMID 21145461].
CUL3 interacts with WDR82 (BioGRID) [PMID 35563538]; WDR90 (BioGRID) [PMID 25011449]; WDR91 (BioGRID) [PMID 25011449]; WDTC1 (BioGRID) [PMID 25011449]; WIZ (BioGRID) [PMID 35563538]; WNK4 (BioGRID) [PMID 23453970, 23576762, 34878901]; WNT7B (IntAct/BioGRID) [PMID 21988832]; WRAP73 (BioGRID) [PMID 35563538]; WRN (BioGRID) [PMID 35563538]; WRNIP1 (BioGRID) [PMID 35563538]; XAB2 (IntAct/BioGRID) [PMID 21145461]; XIAP (BioGRID) [PMID 35563538]; XPNPEP3 (IntAct/BioGRID) [PMID 21145461]; XPO1 (BioGRID) [PMID 35563538]; XPO5 (BioGRID) [PMID 35563538]; XPO7 (BioGRID) [PMID 35563538]; XPOT (BioGRID) [PMID 35563538]; XRCC5 (IntAct/BioGRID) [PMID 21145461, 35563538]; XRCC6 (BioGRID) [PMID 35563538]; XRN2 (IntAct/BioGRID) [PMID 21145461, 35563538]; XXYLT1 (BioGRID) [PMID 35563538]; YAE1 (IntAct/BioGRID) [PMID 21145461, 35563538]; YARS2 (IntAct/BioGRID) [PMID 21145461]; YBX1 (IntAct/BioGRID) [PMID 21145461, 35563538]; YBX3 (IntAct/BioGRID) [PMID 21145461, 35563538].
CUL3 interacts with YLPM1 (IntAct/BioGRID) [PMID 21145461]; YME1L1 (BioGRID) [PMID 35563538]; YTHDC2 (IntAct/BioGRID) [PMID 21145461, 35563538]; YTHDF1 (IntAct/BioGRID) [PMID 21145461]; YTHDF2 (IntAct/BioGRID) [PMID 21145461, 35563538]; YWHAB (IntAct/BioGRID) [PMID 21145461]; YWHAE (IntAct/BioGRID) [PMID 21145461, 35563538]; YWHAG (IntAct/BioGRID) [PMID 21145461]; YWHAH (IntAct/BioGRID) [PMID 21145461]; YWHAQ (IntAct/BioGRID) [PMID 21145461]; YWHAZ (IntAct/BioGRID) [PMID 21145461]; YY1 (BioGRID) [PMID 35563538]; ZBED4 (BioGRID) [PMID 35563538]; ZBTB1 (BioGRID) [PMID 35563538]; ZBTB10 (IntAct/BioGRID) [PMID 21145461, 35563538]; ZBTB14 (BioGRID) [PMID 35563538]; ZBTB17 (BioGRID) [PMID 35563538]; ZBTB21 (BioGRID) [PMID 35563538]; ZBTB24 (IntAct) [PMID 30190310]; ZBTB33 (BioGRID) [PMID 35563538]; ZBTB7A (BioGRID) [PMID 35563538]; ZC3H10 (BioGRID) [PMID 35563538]; ZC3H11A (BioGRID) [PMID 35563538]; ZC3H14 (BioGRID) [PMID 35563538]; ZC3H15 (BioGRID) [PMID 35563538].
CUL3 interacts with ZC3H18 (IntAct/BioGRID) [PMID 21145461, 35563538]; ZC3H4 (BioGRID) [PMID 35563538]; ZC3H7A (BioGRID) [PMID 35563538]; ZC3H7B (BioGRID) [PMID 35563538]; ZC3H8 (BioGRID) [PMID 35563538]; ZC3HAV1 (IntAct/BioGRID) [PMID 21145461, 35563538]; ZC3HC1 (BioGRID) [PMID 35563538]; ZCCHC3 (IntAct/BioGRID) [PMID 21145461]; ZCCHC4 (BioGRID) [PMID 35563538]; ZCCHC8 (IntAct/BioGRID) [PMID 21145461]; ZCCHC9 (BioGRID) [PMID 35563538]; ZDHHC5 (IntAct) [PMID 31402609]; ZFAND1 (BioGRID) [PMID 35563538]; ZFAND2B (BioGRID) [PMID 35563538]; ZFAND5 (BioGRID) [PMID 35563538]; ZFAND6 (BioGRID) [PMID 35563538]; ZFP1 (BioGRID) [PMID 35563538]; ZFP14 (BioGRID) [PMID 35563538]; ZFP30 (BioGRID) [PMID 35563538]; ZFP36L2 (IntAct/BioGRID) [PMID 21145461, 35563538]; ZFP64 (BioGRID) [PMID 35563538]; ZFP82 (BioGRID) [PMID 35563538]; ZFP90 (BioGRID) [PMID 35563538]; ZFP92 (BioGRID) [PMID 35563538]; ZFR (IntAct/BioGRID) [PMID 21145461].
CUL3 interacts with ZFYVE1 (BioGRID) [PMID 35563538]; ZFYVE27 (BioGRID) [PMID 35563538]; ZFYVE9 (BioGRID) [PMID 35563538]; ZKSCAN1 (BioGRID) [PMID 35563538]; ZKSCAN3 (BioGRID) [PMID 35563538]; ZKSCAN4 (BioGRID) [PMID 35563538]; ZKSCAN8 (BioGRID) [PMID 35563538]; ZMAT4 (IntAct/BioGRID) [PMID 25416956, 32296183]; ZMYM1 (BioGRID) [PMID 35563538]; ZMYM2 (BioGRID) [PMID 35563538]; ZMYM3 (BioGRID) [PMID 35563538]; ZMYM4 (IntAct/BioGRID) [PMID 21145461, 35563538]; ZNF100 (BioGRID) [PMID 35563538]; ZNF12 (BioGRID) [PMID 35563538]; ZNF124 (BioGRID) [PMID 35563538]; ZNF131 (BioGRID) [PMID 35563538]; ZNF136 (BioGRID) [PMID 35563538]; ZNF14 (BioGRID) [PMID 35563538]; ZNF140 (BioGRID) [PMID 35563538]; ZNF141 (BioGRID) [PMID 35563538]; ZNF143 (BioGRID) [PMID 35563538]; ZNF146 (BioGRID) [PMID 35563538]; ZNF148 (BioGRID) [PMID 35563538]; ZNF181 (BioGRID) [PMID 35563538]; ZNF184 (BioGRID) [PMID 35563538].
CUL3 interacts with ZNF185 (BioGRID) [PMID 35563538]; ZNF195 (BioGRID) [PMID 35563538]; ZNF213 (BioGRID) [PMID 35563538]; ZNF225 (BioGRID) [PMID 35563538]; ZNF226 (BioGRID) [PMID 35563538]; ZNF227 (BioGRID) [PMID 35563538]; ZNF229 (BioGRID) [PMID 35563538]; ZNF230 (BioGRID) [PMID 35563538]; ZNF233 (BioGRID) [PMID 35563538]; ZNF234 (BioGRID) [PMID 35563538]; ZNF239 (BioGRID) [PMID 35563538]; ZNF24 (BioGRID) [PMID 35563538]; ZNF248 (BioGRID) [PMID 35563538]; ZNF25 (BioGRID) [PMID 35563538]; ZNF250 (BioGRID) [PMID 35563538]; ZNF264 (BioGRID) [PMID 35563538]; ZNF267 (BioGRID) [PMID 35563538]; ZNF268 (BioGRID) [PMID 35563538]; ZNF274 (BioGRID) [PMID 35563538]; ZNF282 (BioGRID) [PMID 35563538]; ZNF30 (BioGRID) [PMID 35563538]; ZNF300 (BioGRID) [PMID 35563538]; ZNF302 (BioGRID) [PMID 35563538]; ZNF316 (BioGRID) [PMID 35563538]; ZNF317 (BioGRID) [PMID 35563538].
CUL3 interacts with ZNF324 (BioGRID) [PMID 35563538]; ZNF324B (BioGRID) [PMID 35563538]; ZNF326 (IntAct/BioGRID) [PMID 21145461]; ZNF330 (BioGRID) [PMID 35563538]; ZNF331 (BioGRID) [PMID 35563538]; ZNF337 (BioGRID) [PMID 35563538]; ZNF33A (BioGRID) [PMID 35563538]; ZNF33B (BioGRID) [PMID 35563538]; ZNF350 (BioGRID) [PMID 35563538]; ZNF354A (BioGRID) [PMID 35563538]; ZNF354C (BioGRID) [PMID 35563538]; ZNF37A (BioGRID) [PMID 35563538]; ZNF383 (BioGRID) [PMID 35563538]; ZNF384 (BioGRID) [PMID 35563538]; ZNF398 (BioGRID) [PMID 35563538]; ZNF417 (BioGRID) [PMID 35563538]; ZNF419 (BioGRID) [PMID 35563538]; ZNF426 (BioGRID) [PMID 35563538]; ZNF432 (BioGRID) [PMID 35563538]; ZNF444 (IntAct/BioGRID) [PMID 28514442, 33961781, 35563538]; ZNF445 (BioGRID) [PMID 35563538]; ZNF45 (BioGRID) [PMID 35563538]; ZNF451 (BioGRID) [PMID 35563538]; ZNF460 (BioGRID) [PMID 35563538]; ZNF480 (BioGRID) [PMID 35563538].
CUL3 interacts with ZNF483 (BioGRID) [PMID 35563538]; ZNF485 (BioGRID) [PMID 35563538]; ZNF507 (BioGRID) [PMID 35563538]; ZNF526 (BioGRID) [PMID 35563538]; ZNF527 (BioGRID) [PMID 35563538]; ZNF528 (BioGRID) [PMID 35563538]; ZNF529 (BioGRID) [PMID 35563538]; ZNF544 (BioGRID) [PMID 35563538]; ZNF549 (BioGRID) [PMID 35563538]; ZNF552 (BioGRID) [PMID 35563538]; ZNF555 (BioGRID) [PMID 35563538]; ZNF557 (BioGRID) [PMID 35563538]; ZNF558 (BioGRID) [PMID 35563538]; ZNF561 (BioGRID) [PMID 35563538]; ZNF562 (BioGRID) [PMID 35563538]; ZNF564 (BioGRID) [PMID 35563538]; ZNF565 (BioGRID) [PMID 35563538]; ZNF566 (BioGRID) [PMID 35563538]; ZNF567 (BioGRID) [PMID 35563538]; ZNF569 (BioGRID) [PMID 35563538]; ZNF57 (BioGRID) [PMID 35563538]; ZNF573 (BioGRID) [PMID 35563538]; ZNF574 (BioGRID) [PMID 35563538]; ZNF578 (BioGRID) [PMID 35563538]; ZNF581 (BioGRID) [PMID 35563538].
CUL3 interacts with ZNF582 (BioGRID) [PMID 35563538]; ZNF583 (BioGRID) [PMID 35563538]; ZNF585A (BioGRID) [PMID 35563538]; ZNF589 (BioGRID) [PMID 35563538]; ZNF595 (BioGRID) [PMID 35563538]; ZNF598 (BioGRID) [PMID 35563538]; ZNF609 (BioGRID) [PMID 35563538]; ZNF611 (BioGRID) [PMID 35563538]; ZNF613 (BioGRID) [PMID 35563538]; ZNF614 (BioGRID) [PMID 35563538]; ZNF615 (BioGRID) [PMID 35563538]; ZNF618 (BioGRID) [PMID 35563538]; ZNF620 (BioGRID) [PMID 35563538]; ZNF624 (BioGRID) [PMID 35563538]; ZNF627 (BioGRID) [PMID 35563538]; ZNF629 (BioGRID) [PMID 35563538]; ZNF644 (BioGRID) [PMID 35563538]; ZNF646 (BioGRID) [PMID 35563538]; ZNF649 (BioGRID) [PMID 35563538]; ZNF655 (BioGRID) [PMID 35563538]; ZNF658 (BioGRID) [PMID 35563538]; ZNF667 (BioGRID) [PMID 35563538]; ZNF668 (BioGRID) [PMID 35563538]; ZNF674 (BioGRID) [PMID 35563538]; ZNF682 (BioGRID) [PMID 35563538].
CUL3 interacts with ZNF688 (BioGRID) [PMID 35563538]; ZNF689 (BioGRID) [PMID 35563538]; ZNF7 (BioGRID) [PMID 35563538]; ZNF711 (BioGRID) [PMID 26188516, 35563538]; ZNF714 (BioGRID) [PMID 35563538]; ZNF747 (BioGRID) [PMID 35563538]; ZNF761 (BioGRID) [PMID 35563538]; ZNF764 (BioGRID) [PMID 35563538]; ZNF768 (BioGRID) [PMID 35563538]; ZNF77 (BioGRID) [PMID 35563538]; ZNF771 (BioGRID) [PMID 35563538]; ZNF772 (BioGRID) [PMID 35563538]; ZNF773 (BioGRID) [PMID 35563538]; ZNF776 (BioGRID) [PMID 35563538]; ZNF780A (BioGRID) [PMID 35563538]; ZNF785 (BioGRID) [PMID 35563538]; ZNF787 (BioGRID) [PMID 35563538]; ZNF793 (BioGRID) [PMID 35563538]; ZNF8 (BioGRID) [PMID 35563538]; ZNF805 (BioGRID) [PMID 35563538]; ZNF808 (BioGRID) [PMID 35563538]; ZNF816 (BioGRID) [PMID 35563538]; ZNF829 (BioGRID) [PMID 35563538]; ZNF84 (BioGRID) [PMID 35563538]; ZNF850 (BioGRID) [PMID 35563538].
CUL3 interacts with ZNF875 (BioGRID) [PMID 35563538]; ZNF879 (BioGRID) [PMID 35563538]; ZNF91 (BioGRID) [PMID 35563538]; ZNFX1 (BioGRID) [PMID 35563538]; ZNG1A (BioGRID) [PMID 35563538]; ZNG1B (IntAct/BioGRID) [PMID 21145461]; ZNHIT2 (BioGRID) [PMID 35563538]; ZNHIT6 (BioGRID) [PMID 35563538]; ZNRD2 (BioGRID) [PMID 35563538]; ZRANB2 (IntAct/BioGRID) [PMID 21145461, 35563538]; ZSCAN18 (BioGRID) [PMID 35563538]; ZSCAN21 (BioGRID) [PMID 35563538]; ZSCAN26 (BioGRID) [PMID 35563538]; ZSWIM8 (IntAct/BioGRID) [PMID 21145461, 33184234, 34591642, 35563538]; ZYX (BioGRID) [PMID 35563538]; ZZEF1 (BioGRID) [PMID 35563538].
CUL3 is in a complex with BMI1 (CORUM) [PMID 15897469]; CAND1 (CORUM) [PMID 12609982]; CCDC22 (CORUM) [PMID 23563313]; COMMD8 (CORUM) [PMID 23563313]; COPS8 (CORUM) [PMID 11337588]; CUL1 (CORUM) [PMID 11337588]; CUL2 (CORUM) [PMID 11337588]; DAXX (CORUM) [PMID 16524876]; DRD4 (CORUM) [PMID 18303015]; ENC1 (IntAct) [PMID 14681455, 24959344, 29249570, 35580799, 36504893]; GAN (IntAct) [PMID 14681455, 24959344, 29249570, 29481904, 35580799]; GPS1 (CORUM) [PMID 11337588]; IPP (IntAct) [PMID 14681455, 24959344, 29249570, 35580799]; KCTD11 (CORUM) [PMID 25974686]; KCTD6 (CORUM) [PMID 25974686]; KEAP1 (IntAct/CORUM) [PMID 14681455, 15601839, 15983046, 24959344, 29249570, 35580799]; KLHL1 (IntAct) [PMID 14681455, 24959344, 29249570, 35580799]; KLHL10 (IntAct) [PMID 14681455, 24959344, 29249570, 35580799]; KLHL11 (IntAct) [PMID 14681455, 23349464, 24959344, 29249570, 35580799]; KLHL12 (IntAct/CORUM) [PMID 14681455, 18303015, 24959344, 27716508, 29249570, 35580799 and 1 more]; KLHL13 (IntAct/CORUM) [PMID 14681455, 17543862, 24959344, 29249570, 35580799]; KLHL14 (IntAct) [PMID 14681455, 24959344, 29249570, 35580799]; KLHL15 (IntAct) [PMID 14681455, 24959344, 29249570, 33199366, 35580799]; KLHL17 (IntAct) [PMID 14681455, 17062563, 24959344, 29249570, 35580799]; KLHL18 (IntAct) [PMID 14681455, 24959344, 29249570, 33681987, 35580799].
CUL3 is in a complex with KLHL2 (IntAct) [PMID 14681455, 24959344, 26607111, 29249570, 35580799]; KLHL20 (IntAct/CORUM) [PMID 14681455, 20389280, 24959344, 29249570, 35580799, 37011832]; KLHL21 (IntAct) [PMID 14681455, 19995937, 24959344, 27641145, 29249570, 35580799]; KLHL22 (IntAct) [PMID 14681455, 24959344, 29249570, 29769719, 35580799, 36394357 and 1 more]; KLHL23 (IntAct) [PMID 14681455, 24959344, 29249570, 34169920, 35580799]; KLHL24 (IntAct/CORUM) [PMID 14681455, 24959344, 27798626, 29249570, 35066002, 35580799]; KLHL25 (IntAct/CORUM) [PMID 14681455, 22578813, 24959344, 29249570, 34491895, 35580799]; KLHL26 (IntAct) [PMID 14681455, 24959344, 29249570, 35580799]; KLHL28 (IntAct) [PMID 14681455, 24959344, 29249570, 35580799]; KLHL29 (IntAct) [PMID 14681455, 24959344, 29249570, 35580799]; KLHL3 (IntAct/CORUM) [PMID 14681455, 23387299, 24959344, 26607111, 29249570, 35580799 and 1 more]; KLHL30 (IntAct) [PMID 14681455, 24959344, 29249570, 35580799]; KLHL31 (IntAct) [PMID 14681455, 24959344, 28872460, 29249570, 35580799]; KLHL32 (IntAct) [PMID 14681455, 24959344, 29249570, 35580799]; KLHL34 (IntAct) [PMID 14681455, 24959344, 29249570, 35580799]; KLHL35 (IntAct) [PMID 14681455, 24959344, 29249570, 35580799]; KLHL36 (IntAct) [PMID 14681455, 24959344, 29249570, 35580799]; KLHL38 (IntAct) [PMID 14681455, 24959344, 29249570, 33977871, 35580799]; KLHL4 (IntAct) [PMID 14681455, 24959344, 29249570, 35580799]; KLHL40 (IntAct) [PMID 14681455, 24959344, 25940086, 29249570, 37432316]; KLHL41 (IntAct) [PMID 14681455, 24959344, 25940086, 29249570, 30986853]; KLHL42 (IntAct/CORUM) [PMID 14681455, 19261606, 24959344, 25940086, 29249570, 32071084]; KLHL5 (IntAct) [PMID 14681455, 24959344, 29249570, 31652307, 34838542, 35580799]; KLHL6 (IntAct) [PMID 14681455, 16166635, 24959344, 29249570, 35580799]; KLHL7 (IntAct/CORUM) [PMID 14681455, 21828050, 24959344, 29249570, 35580799, 37378318].
CUL3 is in a complex with KLHL8 (IntAct/CORUM) [PMID 14681455, 19158078, 24959344, 29249570, 35580799]; KLHL9 (IntAct/CORUM) [PMID 14681455, 17543862, 24959344, 29249570, 35580799]; MACROH2A1 (CORUM) [PMID 15897469]; PDCD6 (CORUM) [PMID 27716508]; PEF1 (CORUM) [PMID 27716508]; RBX1 (IntAct/CORUM) [PMID 11337588, 12609982, 14681455, 15601839, 15983046, 16166635 and 35 more]; SKP1 (CORUM) [PMID 11337588]; SKP2 (CORUM) [PMID 11337588]; SPOP (CORUM) [PMID 15897469, 16524876]; WNK1 (CORUM) [PMID 23387299]; WNK4 (CORUM) [PMID 23387299].